alpha-methylacyl-CoA racemase activity
Bos taurus, Gene Ontology annotations

Catalysis of the reaction: (2S)-2-methylacyl-CoA = (2R)-2-methylacyl-CoA.

Identifier: GO:0008111
Parent terms: is a racemase and epimerase activity
Aspect: molecular function
Evidence codes: IBA biological aspect of ancestor

Genes annotated directly (1):
- AMACR (alpha-methylacyl-CoA racemase): enables, IBA
